Gene set: MRPL23-AS1
Species: Homo sapiens
Database: Enrichr library lncHUB lncRNA Co-Expression
Set type: genes whose expression correlates most with the named gene across public RNA-seq samples
Resource: https://amp.pharm.mssm.edu/lnchub/

Genes (100):
- A1BG (alpha-1-B glycoprotein)
- AGT (angiotensinogen)
- AHSG (alpha 2-HS glycoprotein)
- AMT (aminomethyltransferase)
- ANGPTL8 (angiopoietin like 8)
- APOA1 (apolipoprotein A1)
- APOC2 (apolipoprotein C2)
- ARID3A (AT-rich interaction domain 3A)
- ASGR1 (asialoglycoprotein receptor 1)
- ASGR2 (asialoglycoprotein receptor 2)
- ATF5 (activating transcription factor 5)
- ATG4B (autophagy related 4B cysteine peptidase)
- BCAM (basal cell adhesion molecule (Lutheran blood group))
- CAMSAP3 (calmodulin regulated spectrin associated protein family member 3)
- CEBPA (CCAAT enhancer binding protein alpha)
- CHRNA4 (cholinergic receptor nicotinic alpha 4 subunit)
- CHST13 (carbohydrate sulfotransferase 13)
- CLDN9 (claudin 9)
- D2HGDH (D-2-hydroxyglutarate dehydrogenase)
- DRD4 (dopamine receptor D4)
- EHMT2 (euchromatic histone lysine methyltransferase 2)
- ESPN (espin)
- EXOC3L4 (exocyst complex component 3 like 4)
- F10 (coagulation factor X)
- F2 (coagulation factor II, thrombin)
- F7 (coagulation factor VII)
- FAM171A2 (family with sequence similarity 171 member A2)
- FBRSL1 (fibrosin like 1)
- FGFR4 (fibroblast growth factor receptor 4)
- FOXA3 (forkhead box A3)
- FOXRED1 (FAD dependent oxidoreductase domain containing 1)
- GALK1 (galactokinase 1)
- GALT (galactose-1-phosphate uridylyltransferase)
- GET4 (guided entry of tail-anchored proteins factor 4)
- GLTPD2 (glycolipid transfer protein domain containing 2)
- GOLT1A (golgi transport 1A)
- HCN3 (hyperpolarization activated cyclic nucleotide gated potassium channel 3)
- IGF2 (insulin like growth factor 2)
- INHBE (inhibin subunit beta E)
- INS-IGF2 (INS-IGF2 readthrough)
- IRF2BP1 (interferon regulatory factor 2 binding protein 1)
- ITIH1 (inter-alpha-trypsin inhibitor heavy chain 1)
- ITIH2 (inter-alpha-trypsin inhibitor heavy chain 2)
- ITIH3 (inter-alpha-trypsin inhibitor heavy chain 3)
- KMT5C (lysine methyltransferase 5C)
- L3MBTL1 (L3MBTL histone methyl-lysine binding protein 1)
- LRRC20 (leucine rich repeat containing 20)
- MAMDC4 (MAM domain containing 4)
- METTL21A (methyltransferase 21A, HSPA lysine)
- MLXIPL (MLX interacting protein like)
- MOGAT3 (monoacylglycerol O-acyltransferase 3)
- MPST (mercaptopyruvate sulfurtransferase)
- MSH5-SAPCD1 (MSH5-SAPCD1 readthrough (NMD candidate))
- MSI1 (musashi RNA binding protein 1)
- MST1 (macrophage stimulating 1)
- NR2F6 (nuclear receptor subfamily 2 group F member 6)
- OBSL1 (obscurin like cytoskeletal adaptor 1)
- PBX2 (PBX homeobox 2)
- PCED1A (PC-esterase domain containing 1A)
- PCIF1 (phosphorylated CTD interacting factor 1)
- PGLYRP2 (peptidoglycan recognition protein 2)
- PHYH (phytanoyl-CoA 2-hydroxylase)
- PLA2G12B (phospholipase A2 group XIIB)
- RTKN (rhotekin)
- SERPINA11 (serpin family A member 11)
- SERPINA2 (serpin family A member 2 (gene/pseudogene))
- SERPIND1 (serpin family D member 1)
- SERPINF2 (serpin family F member 2)
- SFT2D3 (SFT2 domain containing 3)
- SLC16A13 (solute carrier family 16 member 13)
- SLC17A9 (solute carrier family 17 member 9)
- SLC22A7 (solute carrier family 22 member 7)
- SLC22A9 (solute carrier family 22 member 9)
- SLC26A1 (solute carrier family 26 member 1)
- SLC29A2 (solute carrier family 29 member 2)
- SLC38A3 (solute carrier family 38 member 3)
- SLC39A5 (solute carrier family 39 member 5)
- SOAT2 (sterol O-acyltransferase 2)
- SPATA25 (spermatogenesis associated 25)
- STPG3 (sperm-tail PG-rich repeat containing 3)
- TM4SF5 (transmembrane 4 L six family member 5)
- TM7SF2 (transmembrane 7 superfamily member 2)
- TMCO6 (transmembrane and coiled-coil domains 6)
- TMEM86B (transmembrane protein 86B)
- TMPRSS6 (transmembrane serine protease 6)
- TRPV1 (transient receptor potential cation channel subfamily V member 1)
- TSSK6 (testis specific serine kinase 6)
- TTC31 (tetratricopeptide repeat domain 31)
- UCKL1 (uridine-cytidine kinase 1 like 1)
- VTN (vitronectin)
- VWCE (von Willebrand factor C and EGF domains)
- WDR59 (WD repeat domain 59)
- ZBTB12 (zinc finger and BTB domain containing 12)
- ZKSCAN3 (zinc finger with KRAB and SCAN domains 3)
- ZMYM3 (zinc finger MYM-type containing 3)
- ZNF414 (zinc finger protein 414)
- ZNF444 (zinc finger protein 444)
- ZNF517 (zinc finger protein 517)
- ZNF579 (zinc finger protein 579)
- ZSWIM1 (zinc finger SWIM-type containing 1)
